Organism: Homo sapiens
Source: Harmonizome dataset HPO Gene-Disease Associations
Set type: phenotype
Association: gene-phenotype associations by mapping disease genes to disease phenotypes
Measurement: association by data aggregation

Genes (29):
- ALDH18A1 (aldehyde dehydrogenase 18 family member A1)
- ATP7A (ATPase copper transporting alpha)
- BMP1 (bone morphogenetic protein 1)
- COL1A1 (collagen type I alpha 1 chain)
- COL1A2 (collagen type I alpha 2 chain)
- CRTAP (cartilage associated protein)
- CTSK (cathepsin K)
- EFEMP2 (EGF-like fibulin extracellular matrix protein 2)
- ESCO2 (establishment of sister chromatid cohesion N-acetyltransferase 2)
- FBLN5 (fibulin 5)
- FKBP10 (FKBP prolyl isomerase 10)
- FLNA (filamin A)
- GORAB (golgin, RAB6 interacting)
- HPGD (15-hydroxyprostaglandin dehydrogenase)
- HSPG2 (heparan sulfate proteoglycan 2)
- IFITM5 (interferon induced transmembrane protein 5)
- KIF1A (kinesin family member 1A)
- LMNA (lamin A/C)
- NOTCH2 (notch receptor 2)
- P3H1 (prolyl 3-hydroxylase 1)
- PLOD2 (procollagen-lysine,2-oxoglutarate 5-dioxygenase 2)
- PPIB (peptidylprolyl isomerase B)
- RETREG1 (reticulophagy regulator 1)
- RUNX2 (RUNX family transcription factor 2)
- SCN9A (sodium voltage-gated channel alpha subunit 9)
- SETBP1 (SET binding protein 1)
- SP7 (Sp7 transcription factor)
- TNXB (tenascin XB)
- WNK1 (WNK lysine deficient protein kinase 1)

Set: wormian bones
The presence of extra bones within a cranial suture. Wormian bones are irregular isolated bones which appear in addition to the usual centers of ossification of the cranium. (Human Phenotype Ontology, HP_0002645)
Link: http://compbio.charite.de/hpoweb/showterm?id=HP:0002645
